# GO0060079 regulation of excitatory postsynaptic membrane potential

Organism: Homo sapiens
Source: miEAA, miRWalk GO mature

microRNAs (22):
hsa-miR-199a-5p, hsa-miR-335-5p, hsa-miR-155-5p, hsa-miR-425-3p, hsa-miR-199a-3p, hsa-miR-153-3p, hsa-miR-331-3p, hsa-miR-7-5p, hsa-miR-125b-5p, hsa-miR-296-3p, hsa-miR-212-3p, hsa-miR-802, hsa-miR-195-5p, hsa-miR-19a-3p, hsa-miR-124-3p, hsa-miR-186-5p, hsa-miR-26b-5p, hsa-miR-1-3p, hsa-miR-16-5p, hsa-miR-122-5p, hsa-miR-148b-3p, hsa-miR-92a-3p
